ventral neuroectoderm medial zone
Drosophila melanogaster, Alliance of Genome Resources curated wild-type expression

A 2-3 cell wide mitotic domain of cells in the ventral neuroectoderm that divide approximately synchronously during late stage 9 to early stage 10 and that extends laterally from the medial edge of the ventral neuroectoderm to the medial edge of mVN (FBbt:00015550).

Identifier: FBbt:00015550
Synonyms: medial ventral neuroectoderm; ventral neurectoderm medial zone; vVN
Parent terms: is a mitotic domain; part of ventral neuroectoderm

Genes expressed here (4):
- NetA (Netrin-A): (embryonic stage 10, RNA in situ) PMID:20223758; (embryonic stage 9, RNA in situ) PMID:20223758
- NetB (Netrin-B): (embryonic stage 9, RNA in situ) PMID:20223758; (embryonic stage 10, RNA in situ) PMID:20223758
- Tom (Twin of m4): (embryonic stage 6, RNA in situ) PMID:11044604; (embryonic stage 8, RNA in situ) PMID:11044604; 1 more
- D (Dichaete): (embryonic stage 11, immunohistochemistry) PMID:11874912; (embryonic stage 8, immunohistochemistry) PMID:11874912; 3 more
